autosomal recessive spinocerebellar ataxia 30
Rattus norvegicus, Alliance of Genome Resources disease annotations

An autosomal recessive cerebellar ataxia characterized by childhood-onset global developmental delay with variably impaired intellectual development, motor dysfunction, and cerebellar ataxia that has material basis in homozygous mutation in the PITRM1 gene on chromosome 10p15.

Identifier: DOID:0070411
Synonyms: PITRM1-RELATED CONDITION; SCAR30
Parent terms: is a autosomal recessive cerebellar ataxia
Evidence codes: IEA electronic annotation

Associated genes (1):
- Pitrm1 (pitrilysin metallopeptidase 1): implicated via orthology, IEA based on PITRM1 (Hsa)
